# organic acid transport

Organism: Homo sapiens
Source: Gene Ontology annotations
Aspect: biological process
Evidence codes: IEA electronic annotation

The directed movement of organic acids, any acidic compound containing carbon in covalent linkage, into, out of or within a cell, or between cells, by means of some agent such as a transporter or pore.

Genes annotated directly (1):
- SLC16A6 (solute carrier family 16 member 6): involved in, IEA

Further genes annotated to more specific terms (291):
A0AAG2SWV4, ABCB1, ABCB11, ABCB4, ABCC1, ABCC10, ABCC11, ABCC2, ABCC3, ABCC4, ABCC5, ABCC6, ABCD1, ABCD2, ABCD3, ABCD4, ABCG2, ACACB, ACE, ACE2, ACSL1, ACSL3, AKR1C1, AKR1C4, ALB,
APOE, ARL6IP5, ATP8B1, BDKRB2, BEST1, CASR, CD36, CEACAM1, CLN3, CPT1A, CPT1B, CPT2, CRABP1, CRABP2, CTNS, DRD2, DRD3, DRD4, EMB, FABP1, FABP12, FABP2, FABP3, FABP4, FABP5,
FABP5P3, FABP6, FABP7, FABP9, FOLR1, FOLR2, FOLR3, GIPC1, GJA1, GOT2, GRM2, KCNK1, KCNK2, LEP, LLGL2, LRP2, LRRC8A, LRRC8B, LRRC8C, LRRC8D, LRRC8E, LYN, LYPLA1, MFSD12, MFSD2A,
MIP, MPC1, MPC1L, MPC2, NCOA1, NCOA2, NHERF1, NMB, NMUR2, NOS2, NR1H4, NTSR1, OC90, PLA2G10, PLA2G12A, PLA2G12B, PLA2G1B, PLA2G2A, PLA2G2C, PLA2G2D, PLA2G2E, PLA2G2F, PLA2G3, PLA2G4A, PLA2G5,
PMP2, PNOC, PNPLA8, PPARD, PPARG, PRAF2, PROCA1, PSAP, RBP1, RBP2, RBP5, RBP7, RPS6KB1, RXRA, SFXN1, SFXN2, SFXN3, SFXN5, SLC10A1, SLC10A2, SLC10A3, SLC10A4, SLC10A5, SLC10A6, SLC13A2,
SLC13A3, SLC13A5, SLC15A4, SLC16A1, SLC16A10, SLC16A11, SLC16A12, SLC16A13, SLC16A14, SLC16A2, SLC16A3, SLC16A4, SLC16A5, SLC16A7, SLC16A8, SLC16A9, SLC17A5, SLC17A6, SLC17A7, SLC17A8, SLC19A1, SLC19A2, SLC1A1, SLC1A2, SLC1A3,
SLC1A4, SLC1A5, SLC1A6, SLC1A7, SLC22A1, SLC22A11, SLC22A13, SLC22A2, SLC22A4, SLC22A6, SLC22A7, SLC22A8, SLC22A9, SLC23A1, SLC23A2, SLC25A1, SLC25A10, SLC25A11, SLC25A12, SLC25A13, SLC25A15, SLC25A17, SLC25A18, SLC25A2, SLC25A20,
SLC25A21, SLC25A22, SLC25A26, SLC25A29, SLC25A32, SLC25A35, SLC25A38, SLC25A44, SLC25A45, SLC26A1, SLC26A10P, SLC26A11, SLC26A2, SLC26A3, SLC26A4, SLC26A5, SLC26A6, SLC26A7, SLC26A8, SLC26A9, SLC27A1, SLC27A2, SLC27A3, SLC27A4, SLC27A5,
SLC27A6, SLC2A1, SLC32A1, SLC35D1, SLC35D2, SLC35G1, SLC36A1, SLC36A2, SLC36A3, SLC36A4, SLC38A1, SLC38A10, SLC38A11, SLC38A2, SLC38A3, SLC38A4, SLC38A5, SLC38A6, SLC38A7, SLC38A8, SLC38A9, SLC3A1, SLC3A2, SLC43A1, SLC43A2,
SLC43A3, SLC44A1, SLC44A2, SLC44A3, SLC44A4, SLC44A5, SLC46A1, SLC47A1, SLC51A, SLC51B, SLC5A12, SLC5A6, SLC5A7, SLC5A8, SLC66A1, SLC66A1LP, SLC6A1, SLC6A11, SLC6A12, SLC6A13, SLC6A14, SLC6A15, SLC6A17, SLC6A19, SLC6A20,
SLC6A5, SLC6A6, SLC6A7, SLC6A8, SLC6A9, SLC7A1, SLC7A10, SLC7A11, SLC7A13, SLC7A14, SLC7A2, SLC7A3, SLC7A4, SLC7A5, SLC7A5P1, SLC7A5P2, SLC7A6, SLC7A7, SLC7A8, SLC7A9, SLCO1A2, SLCO1B1, SLCO1B3, SLCO1B3-SLCO1B7, SLCO1B7,
SLCO1C1, SLCO2A1, SLCO2B1, SLCO3A1, SLCO4A1, SPX, STARD5, THRSP, TMEM44, TSPO2, TTYH1, TTYH2, TTYH3, UCP2, UGT1A3, VPS54

Identifier: GO:0015849
Parent terms: is a transport
Child terms with annotated genes: alkanesulfonate transmembrane transport (8); carboxylic acid transport (292)
